Compound: PD230535
Species: Homo sapiens
Database: Probes & Drugs

Targets (14):
- ALDH1A1 (aldehyde dehydrogenase 1 family member A1): biochemical pActivity 5.9
- ALOX12 (arachidonate 12-lipoxygenase, 12S type): biochemical pActivity 4.75
- AMPC: biochemical pActivity 4.05
- FFP: biochemical pActivity 5.05
- FTL (ferritin light chain): biochemical pActivity 4.9
- HPGD (15-hydroxyprostaglandin dehydrogenase): biochemical pActivity 5.55
- KMT2A (lysine methyltransferase 2A): biochemical pActivity 4.95
- MAPT (microtubule associated protein tau): biochemical pActivity 4.75
- MEN1 (menin 1): biochemical pActivity 4.95
- NPSR1 (neuropeptide S receptor 1): biochemical pActivity 4.6
- PHKA2 (phosphorylase kinase regulatory subunit alpha 2): biochemical pActivity 5.15
- PKM (pyruvate kinase M1/2): biochemical pActivity 4.4
- RORC (RAR related orphan receptor C): biochemical pActivity 4.55
- TGR: biochemical pActivity 6.2
